# PMC7609857-Table 1.XLSX-Top 100 Down-Regulated-Best Gene

Organism: Homo sapiens
Source: Enrichr library Rummagene signatures
Set type: gene sets mined from supplementary tables of open-access papers
Resource: https://rummagene.com/

Labelled down (46):
- AGGF1 (angiogenic factor with G-patch and FHA domains 1)
- ARID5B (AT-rich interaction domain 5B)
- CDON (cell adhesion associated, oncogene regulated)
- CLSTN2 (calsyntenin 2)
- COG8 (component of oligomeric golgi complex 8)
- DAPK1 (death associated protein kinase 1)
- DCP1B (decapping mRNA 1B)
- DHX37 (DEAH-box helicase 37)
- DPF2 (double PHD fingers 2)
- DYRK1B (dual specificity tyrosine phosphorylation regulated kinase 1B)
- ERCC6 (ERCC excision repair 6, chromatin remodeling factor)
- FAM13B (family with sequence similarity 13 member B)
- FAT4 (FAT atypical cadherin 4)
- FBN2 (fibrillin 2)
- FGFR2 (fibroblast growth factor receptor 2)
- HECW1 (HECT, C2 and WW domain containing E3 ubiquitin protein ligase 1)
- HHIPL1 (HHIP like 1)
- ITPR2 (inositol 1,4,5-trisphosphate receptor type 2)
- KDM2B (lysine demethylase 2B)
- LRIG3 (leucine rich repeats and immunoglobulin like domains 3)
- MAT2A (methionine adenosyltransferase 2A)
- MEIS2 (Meis homeobox 2)
- MOB3A (MOB kinase activator 3A)
- NFX1 (nuclear transcription factor, X-box binding 1)
- PIAS1 (protein inhibitor of activated STAT 1)
- PILRB (paired immunoglobin like type 2 receptor beta)
- PLEKHM1 (pleckstrin homology and RUN domain containing M1)
- PPL (periplakin)
- PPM1D (protein phosphatase, Mg2+/Mn2+ dependent 1D)
- PPRC1 (PPARG related coactivator 1)
- PTBP2 (polypyrimidine tract binding protein 2)
- RBM5 (RNA binding motif protein 5)
- RDH10 (retinol dehydrogenase 10)
- SPTBN5 (spectrin beta, non-erythrocytic 5)
- SRCAP (Snf2 related CREBBP activator protein)
- ST8SIA5 (ST8 alpha-N-acetyl-neuraminide alpha-2,8-sialyltransferase 5)
- STARD7 (StAR related lipid transfer domain containing 7)
- TNS2 (tensin 2)
- TOGARAM1 (TOG array regulator of axonemal microtubules 1)
- TRIM2 (tripartite motif containing 2)
- TRIM25 (tripartite motif containing 25)
- USP42 (ubiquitin specific peptidase 42)
- ZC3HAV1 (zinc finger CCCH-type containing, antiviral 1)
- ZMYND8 (zinc finger MYND-type containing 8)
- ZNF76 (zinc finger protein 76)
- ZNFX1 (zinc finger NFX1-type containing 1)

Study: PMC7609857
